Organism: Homo sapiens
Source: Enrichr library DSigDB
Set type: genes related to a drug: targets, kinase assay hits, perturbation signatures and literature links
Resource: http://tanlab.ucdenver.edu/DSigDB/DSigDBv1.0/

Genes (94):
AATF ACHE ACIN1 ADORA2B AKR1B1 APEX1 AR ATN1 ATP13A2 AURKB BBS9 BCL2 BDNF-AS BLM CASP3 CBX1 CNR1 COMT CSF2 CYREN DDC DDOST DDR2 DNMT1 DRD1
DRD3 EHMT2 EPHB2 FBXO7 FEN1 GAD2 GBA1 GCH1 GGH GNPTAB GRIA1 GRIN2B GRK6 GRM4 GRM5 HSD17B10 HTR2A HTR4 HTT IGFBP1 IGKV2D-29 IL1B INS KDM4A KDM4E
LRRK2 MAOA MAOB MAPK3 MBD2 MC1R MPHOSPH8 MPO MRPL23 MTG1 MTOR MTR NKX2-1 PAH PARK7 PDYN PENK PINK1 PLXNA3 POLH POLI POLK POMC PPP1R1B PRL
PSIP1 RECQL RHO SLC18A1 SLC18A2 SLC6A3 SLC7A1 TACR1 TACR2 TNF TRA TRAPPC9 TSPAN1 TYR TYRP1 UHRF1 VEGFA WRN YWHAG

Gene list: levodopa BOSS
